Gene signatures from one study
Organism: Mus musculus
Source: MSigDB 2026.2.Mm, chemical and genetic perturbations
Publication: Foster SL et al., PMID 17538624
Datasets: GSE7348

Toll-like receptors (TLRs) induce a multi-component inflammatory response that must be tightly regulated to avoid tissue damage. Most known regulatory mechanisms target TLR signalling pathways and thus broadly inhibit multiple aspects of the inflammatory response. Given the functional diversity of TLR-induced genes, we proposed that additional, gene-specific regulatory mechanisms exist to allow individual aspects of the TLR-induced response to be differentially regulated. Using an in vitro system of lipopolysaccharide tolerance in murine macrophages, we show that TLR-induced genes fall into two categories on the basis of their functions and regulatory requirements. We demonstrate that representatives from the two classes acquire distinct patterns of TLR-induced chromatin modifications. These gene-specific chromatin modifications are associated with transient silencing of one class of genes, which includes pro-inflammatory mediators, and priming of the second class, which includes antimicrobial effectors. These findings illustrate an adaptive response in macrophages and reveal component-specific regulation of inflammation.

FOSTER_TOLERANT_MACROPHAGE_DN
Class NT (non-tolerizable) genes: induced during the first LPS stimulation and induced at equal or greater degree in tolerant macrophages (as defined by (N+L)/(T+L) ≤ 1). Source: Table 1S: Class NT genes: (N+L)/(T+L) <=1.
189 genes: 1700113A16Rik, 2510009E07Rik, 4933430I17Rik, A330040F15Rik, Acsl1, Adhfe1, Adora2a, Agtrap, Ankrd66, Aoah, Arhgap8, Ass1, Atxn7l1, Bak1, Brdt, Bst1, Bst2, Btg3, Ccdc68, Ccdc71l, Ccl8, Cd200, Cd38, Cdc42ep2, Cep85l, Cfap210, Cfb, Clec4e, Clmp, Cln5, Cp, Csprs, Cst7, Cttn, Cxadr, Cxcl9, Cycs, Dcbld2, Dnajc1, Elk3, Ell2, Etf1, F10, Fabp3-ps1, Fabp7, Fbrsl1, Fgl2, Fpr1, Fpr2, Galnt15, Gem, Glrx, Gm36537, Gm46423, Gosr1, Gpr18, Gpr33, Gpr61, Gsta3, H2-Q10, H2-Q4, H2-Q5, H2-Q6, H2-T10, H2-T23, H2-T24, Hilpda, Hp, Id2, Id3, Ifi44, Ifrd1, Ift57, Ighg1, Igsf6, Il18bp, Il1rn, Iqsec2, Irak3, Irf7, Isg20, Itgal, Jag1, Klra2, Kpna4, Lcn2, Lmo4, Lox, Lrrc4, Lrrc8c, Ly6a, Ly6i, Marchf5, Marco, Mchr1, Mcoln2, Met, Morrbid, Mreg, Ms4a4c, Ms4a6c, Ms4a6d, Msr1, Mtdh, Mthfd2, Naip1, Nav2, Nrip2, Nupr1, Oas3, Orai2, Orm1, Peds1, Pgap2, Phlpp1, Pik3ap1, Pitx1, Plpp1, Plpp3, Ppfia3, Ppm1h, Ppp3cc, Prdx5, Prkrip1, Psmd10, Ptges, Pvr, Rab10, Rab20, Rab32, Rasgrp1, Rbpms, Rgl1, Rgs1, Rho, Riok3, Rnaset2b, Rnf149, Rtn4r, Saa3, Selenow, Sell, Serpinb9, Sgk1, Slamf9, Slc13a3, Slc16a3, Slc25a37, Slc31a1, Slc31a2, Slc7a11, Slc7a2, Slc7a8, Slfn1, Slfn3, Slfn4, Slx4ip, Smad6, Smad7, Smg1, Smurf1, Sp140l2, Spata31f1a, Spic, Stat1, Syk, Tank, Tcstv3, Tent5c, Tgfbi, Thbs1, Tmcc3, Tmem178, Tnfrsf1b, Traf3, Trem3, Treml2, Trim23, Tspo, Txnrd1, U90926, Vmn1r40, Wnk2, Xaf1, Zc3h12c, Zdhhc18, Zdhhc2, Zfand3, Zfp811

FOSTER_TOLERANT_MACROPHAGE_UP
Class T (tolerizable) genes: induced during the first LPS stimulation and not re-induced or induced to a much lesser degree in tolerant macrophages (as defined by (N+L)/(T+L) > 3). Source: Table 1S: Class T genes: (N+L)/(T+L) > 3.
433 genes: Plagl1, Pml, Serpina3g, Tmem171, Gspt1, Il15ra, Usp25, Casp12, Mir155, Rnf125, Zfp36, Hmgn3, Gnb4, Hspa1b, Rbl1, Xkr8, Mpp7, Slc30a4, Nfix, Tnfsf9, Ptgs2, Car2, Snx10, Rmdn3, Arid5a, Batf2, Gbp3, Tent4a, Dnaja2, Uaca, Myadm, Sectm1a, Wdr43, Tnfsf4, Slc2a6, Agrn, Fos, Tma16, Itgb8, Gpr84, A630072M18Rik, Tnfaip3, 9330175E14Rik, Phldb1, Lipg, Ppfibp1, Plekha4, Dusp2, Cp, Gm46224, Dcp1a, Tbc1d13, Nectin4, Niban1, Aebp2, Gda, Plod2, Upp1, Dram1, Arl4a, Ppm1k, Gk, Nfkb1, Grk3, Pdzk1ip1, Cited2, Chd1, Chd7, Tmem30a, Cds1, Map2k4, Mapkbp1, Zbtb32, Igsf9, Fmnl2, Cpap, Sema4c, Pdss1, Il12b, Aida, Tnc, Nectin2, Tiparp, Angpt1, Slfn9, Gypc, Abtb2, Mob3b, Nfil3, Mt1, Frmd4a, Daam1, Kpna3, Eng, Khdrbs1, Marchf5, Sertad3, Cebpd, Minpp1, Gja1, Ccl22, Traf1, Slc30a1, Schip1, St6galnac4, Wdr59, Lhx2, Trmt61b, Mmp13, Ctsc, Rgs16, Cxcl3, Arel1, Il18, Endod1, S100a10, 4930434J08Rik, Plaur, Lpar1, Jarid2, Il10, Tnfrsf12a, Phc2, Fscn1, Ifi202b, Nfkbid, Slfn5, Ch25h, Dusp16, Gm5970, Slc16a1, Katna1, Nek6, Setdb2, Cnn3, Ripk2, Hhex, Dennd1b, Slc12a4, Vcam1, Gpsm2, Ppa1, Mtmr7, Gca, Gna15, Creb5, Tut7, Igtp, Slc4a7, Slc45a3, Med13l, Mmd, Fas, Junb, Cd69, Tjp2, Whamm, Lck, Dll1, Parp8, Dgkh, Tubb6, Mx2, Il15, Ilrun, Stat5a, Mafk, Tmem50b, Tmco3, Xrn1, Alcam, Mcf2l, B4galt5, Socs3, Fzd5, Tmtc2, Ptx3, Foxp1, Adgrg6, Dusp14, Vezt, Macir, Noc4l, Cacnb3, Vcan, Gadd45g, Trim12a, Trim21, Rffl, Rcan1, Ctla2b, Zfp800, Pcgf5, Snn, Mxd1, Hivep2, Pik3r6, Bcl9, Socs7, Trip10, Mndal, Pmepa1, Gm20559, Fam241a, Pnpt1, Nr3c1, Ubash3b, Slco3a1, Etv3, Nos2, Atp10a, Vcpip1, Tanc1, Lrrfip1, Gbp7, Tpst1, Ifi203, Fancc, Spred1, Pphln1-ps1, Rhoh, Mgat4a, Tle3, Bfar, Shisa3, Il1b, Selp, Pde4b, Hdc, Gcnt2, Fkbp5, Syne3, Fnbp4, Mfsd6l, Tab2, Notch1, Zyx, Zc3h7a, Mitd1, Src, Ifih1, Cmtm6, F11r, Lrch1, Srsf3, Rap2c, Aff1, Mtmr14, Dcp2, Gbp9, Exoc3l4, Map3k8, Gng4, Entr1, Slfn3, Ptprj, Tmem229b, N4bp1, Prpf4, Ppp1r15b, Slc44a1, Gm11772, Cept1, Rigi, Ncoa7, Pdlim5, Il4ra, Errfi1, Filip1l, Luzp1, Ezr, Il6, Tnfsf8, Tlr3, Dusp5, Lnpk, Pla2g4a, Adap2, Akt3, Zeb1, Tra2a, Nfkbiz, Nfxl1, Odc1, Zbtb8a, Apaf1, Traf3ip2, Irf2, Rnd3, Nampt, Ranbp2, Flnb, Csrnp1, Cd83, Cdkn1a, Atp11b, Phip, Tiam1, Rel, Otud1, Rnd1, Aim2, Etnk1, Mtfr2, Zfp281, Ptprd, Fez2, Itpkb, Asb13, Tmem243, Arhgef3, Sfpq, Golga3, Sec24b, Lancl2, Klf7, Sertad1, Samhd1, Cav1, Atp9b, Pim1, Lcp2, Il33, Prr5l, Pou3f1, Sphk1, Septin11, Myo10, Il4i1, Arf4, Tmem219, Ext1, Lmna, Chst11, Kat6a, Ctnnal1, Bcl3, Gvin4, Fmr1, Dgka, Csf1, Ccnd2, Inpp1, F2r, Tet2, Slc39a14, Itgav, Adgrl2, Socs1, Zup1, Foxp4, Kremen1, Stx6, Tpm4, Edn1, Znrf3, Ikzf1, Col18a1, Cxcl11, Socs2, Ogfrl1, Sdc4, Arhgap26, Shfl, Plekhf2, Bltp1, Tlk2, Usp42, Usp12, Mtus1, Rhbdf2, Daxx, Mt2, Mier3, Rai14, Rin2, Armc8, Tagap, 9430034N14Rik, Noct, Etv6, Cgas, Glipr2, Cd86, Rcn1, Cd40, Tnfsf10, Ctla2a, Spata13, Tal1, Serpine1, Cemip2, Tcf4, Parp14, Malt1, Plekha2, Jak2, Nod1, Cend1, Gramd1a, Icosl, Tpbg, Stat3, Prpf38a, Tbc1d1, Sgk3, Jdp2, Camk2d, Trim26, Fam32a, Homer1, Rilpl1, Sp110, Olr1, Pfkfb3, Iqsec2, Gm49336, Nsd3, Prkx, Hopx, Nlrc5, Rac3, Casp7, Adamts4, Hbegf, Fzd1, Il13ra1, Col27a1, Cxcl1, Zdhhc21, Tasor2, Tor1aip2, Spsb1
